Organism: Mus musculus
Source: miEAA, NPInter mature

microRNAs (9):
- mmu-miR-217-5p
- mmu-miR-144-3p
- mmu-miR-19a-3p
- mmu-miR-361-5p
- mmu-miR-376b-3p
- mmu-miR-376c-3p
- mmu-miR-7b-5p
- mmu-miR-7a-5p
- mmu-miR-19b-3p

microRNA set: NONMMUG020343
